# SP2 mouse

Organism: Mus musculus
Source: Enrichr library TRRUST Transcription Factors 2019
Set type: curated targets of a transcription factor
Resource: https://www.grnpedia.org/trrust/

Genes (9):
Alox8, B4galnt1, Col2a1, Dhfr, Ets1, Mgp, Id3, Pcyt1a, Ucp2
